Organism: Dictyostelium discoideum
Source: Gene Ontology annotations
Aspect: biological process
Evidence codes: IEA electronic annotation

Genes annotated directly (1):
- DDB_G0277747 (hypothetical protein): involved in, IEA

GO term: positive regulation of SREBP signaling pathway
Any process that activates or increases the frequency, rate or extent of the SREBP signaling pathway.
Identifier: GO:2000640
Synonyms: positive regulation of SREBP-mediated signaling pathway; positive regulation of SREBP-mediated signalling pathway
Parent terms: is a positive regulation of intracellular signal transduction; is a regulation of SREBP signaling pathway
Regulates: positively regulates SREBP signaling pathway
